GO term: histone H3 reader activity
Species: Homo sapiens
Database: Gene Ontology annotations
Description: A histone reader that specifically binds either to an unmodified histone H3 or a form modified by a post-translational modification on a specific residue. The most common PTMs on histones are methylation, acetylation and phosphorylation.
Identifier: GO:0140006
Parent terms: is a histone reader activity
Child terms with annotated genes: histone H3K27me3 reader activity (12); histone H3K9me2/3 reader activity (23); histone H3K4me3 reader activity (26); histone H3K36me3 reader activity (7); histone H3Q5ser reader activity (1); histone H3K14ac reader activity (5); histone H3K18cr reader activity (1); histone H3K9cr reader activity (1); histone H3K27cr reader activity (1); histone H3K18ac reader activity (2); histone H3K9ac reader activity (3); histone H3K4me1 reader activity (2); histone H3K23ac reader activity (1); histone H3K27ac reader activity (3); histone H3K18ub reader activity (1); histone H3K23ub reader activity (1); histone H3K14ub reader activity (3)
Aspect: molecular function
Evidence codes: IDA direct assay; IEA electronic annotation

Genes annotated directly (4):
- UHRF1 (ubiquitin like with PHD and ring finger domains 1): enables, IEA
- TDRD3 (tudor domain containing 3): enables, IDA PMID:21172665
- ZMYND8 (zinc finger MYND-type containing 8): enables, IEA
- FMR1 (fragile X messenger ribonucleoprotein 1): enables, IDA PMID:24813610

Further genes annotated to more specific terms (70):
- ATRX (ATRX chromatin remodeler)
- BRD2 (bromodomain containing 2)
- BRD3 (bromodomain containing 3)
- BRD4 (bromodomain containing 4)
- BRD7 (bromodomain containing 7)
- CBX1 (chromobox 1)
- CBX2 (chromobox 2)
- CBX3 (chromobox 3)
- CBX4 (chromobox 4)
- CBX5 (chromobox 5)
- CBX8 (chromobox 8)
- CDY1 (chromodomain Y-linked 1)
- CDY2A (chromodomain Y-linked 2A)
- CDYL (chromodomain Y like)
- CDYL2 (chromodomain Y like 2)
- CHD1 (chromodomain helicase DNA binding protein 1)
- CHD5 (chromodomain helicase DNA binding protein 5)
- CHD8 (chromodomain helicase DNA binding protein 8)
- CXXC1 (CXXC finger protein 1)
- DNMT1 (DNA methyltransferase 1)
- DPF2 (double PHD fingers 2)
- DPPA3 (developmental pluripotency associated 3)
- FGF2 (fibroblast growth factor 2)
- H1-2 (H1.2 linker histone, cluster member)
- HDGFL2 (HDGF like 2)
- HLTF (helicase like transcription factor)
- ING1 (inhibitor of growth family member 1)
- ING2 (inhibitor of growth family member 2)
- ING3 (inhibitor of growth family member 3)
- ING4 (inhibitor of growth family member 4)
- ING5 (inhibitor of growth family member 5)
- KMT2E (lysine methyltransferase 2E (inactive))
- LRWD1 (leucine rich repeats and WD repeat domain containing 1)
- MLLT3 (MLLT3 super elongation complex subunit)
- MORC3 (MORC family CW-type zinc finger 3)
- MORC4 (MORC family CW-type zinc finger 4)
- MPHOSPH8 (M-phase phosphoprotein 8)
- MSH6 (mutS homolog 6)
- MTF2 (metal response element binding transcription factor 2)
- PHF1 (PHD finger protein 1)
- PHF13 (PHD finger protein 13)
- PHF19 (PHD finger protein 19)
- PHF2 (PHD finger protein 2)
- PHF8 (PHD finger protein 8)
- PWWP2A (PWWP domain containing 2A)
- PYGO1 (pygopus family PHD finger 1)
- RAG2 (recombination activating 2)
- RRP8 (ribosomal RNA processing 8)
- SETDB1 (SET domain bifurcated histone lysine methyltransferase 1)
- SGF29 (SAGA complex associated factor 29)
- SPIN1 (spindlin 1)
- SPIN2A (spindlin family member 2A)
- SPIN2B (spindlin family member 2B)
- SPIN3 (spindlin family member 3)
- SPIN4 (spindlin family member 4)
- SUV39H1 (SUV39H1 histone lysine methyltransferase)
- SUV39H2 (SUV39H2 histone lysine methyltransferase)
- SUZ12 (SUZ12 polycomb repressive complex 2 subunit)
- TAF1 (TATA-box binding protein associated factor 1)
- TAF3 (TATA-box binding protein associated factor 3)
- TAF7 (TATA-box binding protein associated factor 7)
- TNF (tumor necrosis factor)
- TNRC18 (trinucleotide repeat containing 18)
- TRIM24 (tripartite motif containing 24)
- UHRF2 (ubiquitin like with PHD and ring finger domains 2)
- WDR5 (WD repeat domain 5)
- YEATS4 (YEATS domain containing 4)
- ZCWPW1 (zinc finger CW-type and PWWP domain containing 1)
- ZCWPW2 (zinc finger CW-type and PWWP domain containing 2)
- ZMYND11 (zinc finger MYND-type containing 11)
